# Spinal intradural arachnoid cysts

Organism: Homo sapiens
Source: Enrichr library Rare Diseases AutoRIF ARCHS4 Predictions
Set type: genes associated with a disease
Resource: https://amp.pharm.mssm.edu/geneshot/

Genes (200):
A1BG, A1CF, A2M, AADAC, ABCB11, ABCB4, ABCC6, ABCG5, ABCG8, ACOT12, ACOX2, ACSM2A, ACSM2B, ACSM5, ADH1A, ADH1B, ADH1C, ADH4, ADH6, AFM, AGT, AGXT, AGXT2, AKR1C4, ALB,
ALDH4A1, AMBP, AMDHD1, ANG, ANGPTL3, AOX1, APCS, APOA5, APOC1, APOC2, APOC3, APOC4-APOC2, APOF, APOH, ARG1, ASGR1, ASGR2, ATRN, BAAT, BHMT, BHMT2, C1S, C2, C2orf72, C3,
C3P1, C4A, C4B, C4BPA, C4B_2, C8A, C8B, C9, CES1, CFB, CFH, CFHR1, CFHR2, CFHR3, CFHR4, CFHR5, CFI, CP, CPB2, CYP2B6, CYP2C19, CYP2C8, CYP2C9, CYP2D6, CYP2E1,
CYP4A11, CYP4A22, CYP4F2, CYP8B1, DMGDH, DMP1, DPYS, EHHADH, EPHX1, F11, F12, F13B, F2, F5, F7, F9, FCN2, FGA, FGB, FGG, FGL1, FMO3, FMO5, FTCD, G6PC1,
GBP7, GC, GCKR, GJB1, GLYAT, GLYATL1, GLYCTK, GNMT, GYS2, H6PD, HAO1, HAO2, HGD, HGFAC, HP, HPD, HPN, HPR, HPX, HRG, HSD17B6, HYAL1, IBSP, INHBC, ITIH1,
ITIH2, ITIH3, ITIH4, KNG1, LPA, MAOB, MASP2, MAT1A, MBL2, MEPE, MST1, MST1P2, MTARC2, MTND4P20, NR1H4, NR1I2, OIT3, ORM1, ORM2, OTC, PAH, PCK1, PGLYRP2, PIPOX, PLG,
PLGLB2, PON1, PROC, PRODH2, PROS1, RGN, RP11-35N6.6, RP4-608O15.3, RP5-966M1.6, SAA4, SARDH, SEC16B, SERPINA1, SERPINA10, SERPINA11, SERPINA3, SERPINA4, SERPINA5, SERPINA7, SERPINC1, SERPIND1, SERPINF2, SERPING1, SLC10A1, SLC17A2,
SLC22A1, SLC22A10, SLC22A7, SLC25A47, SLC27A2, SLC2A2, SLC38A3, SLC39A14, SLCO1B1, SOST, SPTBN1, SULT2A1, TAT, TDO2, TF, TFR2, UGT1A1, UGT1A3, UGT1A4, UGT1A9, UGT2B10, UGT2B4, UGT2B7, UROC1, VTN
